# Vma12-Vma22 assembly complex

Organism: Saccharomyces cerevisiae S288C
Source: Gene Ontology annotations
Aspect: cellular component
Evidence codes: IPI physical interaction

A protein complex that is involved in the assembly of the V-ATPase complex. In the budding yeast Saccharomyces cerevisiae, this complex consists of Vma12p and Vma22p.

Genes annotated directly (2):
- VMA22 (Vma22p): part of, IPI with VPH2 PMID:9660861
- VPH2 (Vph2p): part of, IPI with VMA22 PMID:9660861

Identifier: GO:1990871
Parent terms: is a protein-containing complex
